Organism: Homo sapiens
Source: Probes & Drugs

Targets (4):
- MEN1 (menin 1): biochemical pActivity 4.4
- FFP: biochemical pActivity 4.3
- KMT2A (lysine methyltransferase 2A): biochemical pActivity 4.4
- TGR: biochemical pActivity 4.4

Compound: WAY-227882
